# Macrophage-Resident (id:388)

Organism: Homo sapiens
Source: Enrichr library HuBMAP ASCT plus B augmented w RNAseq Coexpression
Set type: marker genes of a cell type
Resource: https://hubmapconsortium.github.io/ccf-asct-reporter/

Genes (102):
AIF1, AOAH, AQP9, C1orf162, C1QA, C3AR1, C5AR1, CASP1, CCL4, CCR1, CCR5, CD14, CD163, CD300A, CD300E, CD300LB, CD300LF, CD4, CD53, CD84, CD86, CD93, CLEC10A, CLEC12A, CLEC5A,
CLEC7A, CSF1R, CSF3R, CTSS, CYBB, CYTH4, EVI2B, FCER1G, FCGR2A, FCGR2B, FCGR2C, FCGR3A, FCGR3B, FCN1, FCRL6, FGD2, FGL2, FGR, FPR1, FPR2, GIMAP1, GIMAP4, GIMAP5, GIMAP6, GIMAP7,
GIMAP8, HAVCR2, HCK, HK3, IGSF6, IL10RA, IL7R, ITGAM, ITGAX, ITGB2, JAML, LAIR1, LCP2, LILRA1, LILRA6, LILRB1, LILRB2, LILRB3, LILRB4, LRRC25, LST1, LY86, LYZ, MNDA, MPEG1,
MS4A14, MS4A4A, MS4A6A, MS4A7, MYO1F, NCF2, NFAM1, P2RY13, PECAM1, PLEK, PTPRC, RNASE6, SIGLEC1, SIGLEC7, SIGLEC9, SLA, SLC11A1, SPI1, TLR1, TLR2, TLR8, TNFRSF1B, TNFSF8, TREM1, TYROBP,
VNN2, VSIG4
